# VEGF Receptor 2 Kinase Inhibitor III

Organism: Homo sapiens
Source: DSigDB
Evidence: kinase inhibitor profiling, RBC panel

Targets (4):
- AURKB (aurora kinase B): 9.65% of control activity at 0.5uM
- FLT3 (fms related receptor tyrosine kinase 3): 3.07% of control activity at 0.5uM
- LRRK2 (leucine rich repeat kinase 2): 13.95% of control activity at 0.5uM
- NTRK3 (neurotrophic receptor tyrosine kinase 3): 6.15% of control activity at 0.5uM
